cellular response to ATP
Homo sapiens, Harmonizome dataset GO Biological Process Annotations 2025

Any process that results in a change in state or activity of a cell (in terms of movement, secretion, enzyme production, gene expression, etc.) as a result of an ATP (adenosine 5'-triphosphate) stimulus. (Gene Ontology, GO_0071318)

Link: http://amigo.geneontology.org/amigo/term/GO:0071318
Set type: biological process
Association: gene-biological process associations from curated gene annotations
Measurement: association by literature curation

Genes (15):
- PPAN-P2RY11 (PPAN-P2RY11 readthrough)
- P2RX7 (purinergic receptor P2X 7)
- P2RY12 (purinergic receptor P2Y12)
- RYR3 (ryanodine receptor 3)
- CIB2 (calcium and integrin binding family member 2)
- PDXP (pyridoxal phosphatase)
- HSP90B1 (heat shock protein 90 beta family member 1)
- P2RY4 (pyrimidinergic receptor P2Y4)
- P2RY1 (purinergic receptor P2Y1)
- P2RX4 (purinergic receptor P2X 4)
- TAF1 (TATA-box binding protein associated factor 1)
- SSH1 (slingshot protein phosphatase 1)
- TRPV1 (transient receptor potential cation channel subfamily V member 1)
- P2RX3 (purinergic receptor P2X 3)
- P2RY2 (purinergic receptor P2Y2)
